Stat1 (signal transducer and activator of transcription 1) (part 5 of 5)
Mus musculus, TFLink, small- and large-scale evidence

Targets, continued:
Snai3, Snap23, Snap25, Snap29, Snap47, Snapc1, Snapc2, Snapc3, Snapc4, Snapc5, Snapin, Snca, Sncaip, Sncb, Sncg, Snd1, Sned1, Snf8, Snhg11, Snhg16, Snip1, Snn, Snorc, Snph, Snrk,
Snrnp200, Snrnp25, Snrnp27, Snrnp35, Snrnp40, Snrnp48, Snrnp70, Snrpa, Snrpa1, Snrpb, Snrpb2, Snrpc, Snrpd1, Snrpd2, Snrpd3, Snrpe, Snrpf, Snrpg, Snrpn, Snta1, Sntb1, Sntb2, Sntg1, Sntg2, Snu13,
Snupn, Snurf, Snw1, Snx1, Snx10, Snx11, Snx12, Snx13, Snx14, Snx15, Snx16, Snx17, Snx18, Snx19, Snx2, Snx20, Snx21, Snx22, Snx24, Snx25, Snx27, Snx29, Snx3, Snx30, Snx31,
Snx32, Snx33, Snx4, Snx5, Snx6, Snx7, Snx8, Snx9, Soat1, Soat2, Sobp, Socs1, Socs2, Socs3, Socs4, Socs5, Socs6, Socs7, Sod1, Sod2, Sod3, Sohlh2, Son, Sorbs1, Sorbs2,
Sorbs3, Sorcs1, Sorcs2, Sorcs3, Sord, Sorl1, Sort1, Sos1, Sos2, Sowaha, Sowahb, Sowahc, Sox1, Sox11, Sox12, Sox13, Sox14, Sox15, Sox17, Sox18, Sox21, Sox30, Sox4, Sox5, Sox6,
Sox7, Sox8, Sox9, Sp1, Sp100, Sp110, Sp140, Sp140l2, Sp2, Sp3, Sp4, Sp5, Sp6, Sp7, Sp8, Sp9, Spa17, Spaca4, Spaca6, Spaca7b, Spaca9, Spag1, Spag16, Spag4, Spag5,
Spag6, Spag7, Spag9, Sparc, Spart, Spast, Spata1, Spata13, Spata17, Spata18, Spata2, Spata20, Spata21, Spata22, Spata24, Spata2l, Spata3, Spata31, Spata31d1e, Spata31e2, Spata31e5, Spata32, Spata33, Spata4, Spata45,
Spata6, Spata6l, Spata7, Spatc1, Spats1, Spats2, Spc24, Spc25, Spcs1, Spcs2, Spcs3, Spdef, Spdl1, Spdya, Spdye4b, Spdye4c, Specc1, Specc1l, Speer4c2, Speer4e2, Spef1, Spef1l, Spef2, Speg, Spem1,
Spesp1, Spg11, Spg21, Spg7, Sphk1, Sphk2, Sphkap, Spi1, Spib, Spice1, Spidr, Spin1, Spin2c, Spin4, Spindoc, Spink10, Spink2, Spink5, Spink8, Spint1, Spint2, Spire2, Spmap2, Spmap2l, Spmip10,
Spmip11, Spmip2, Spmip6, Spmip7, Spn, Spns1, Spns2, Spns3, Spo11, Spocd1, Spock1, Spock2, Spon1, Spon2, Spop, Spopl, Spout1, Spp1, Spp2, Sppl2a, Sppl2b, Sppl2c, Sppl3, Spr, Spred1,
Spred2, Spred3, Spring1, Sprn, Sprr2e, Sprr2f, Sprtn, Spry1, Spry2, Spry4, Spryd3, Spryd4, Spryd7, Spsb1, Spsb2, Spsb3, Spsb4, Sptan1, Sptb, Sptbn1, Sptbn4, Sptlc1, Sptlc2, Sptssa, Spty2d1,
Spz1, Sqle, Sqor, Sqstm1, Sra1, Srarp, Srbd1, Src, Srcap, Srcin1, Srd5a1, Srd5a2, Srd5a3, Srebf1, Srebf2, Srek1ip1, Srf, Srfbp1, Srgap1, Srgap2, Srgap3, Srgn, Sri, Srl, Srm,
Srp14, Srp19, Srp68, Srp72, Srp9, Srpk1, Srpk2, Srpk3, Srpra, Srprb, Srr, Srrd, Srrm1, Srrm2, Srrm3, Srrm4, Srrt, Srsf1, Srsf10, Srsf11, Srsf12, Srsf2, Srsf3, Srsf4, Srsf5,
Srsf6, Srsf7, Srsf9, Srxn1, Ss18, Ss18l1, Ss18l2, Ssb, Ssbp1, Ssbp2, Ssbp3, Ssbp4, Ssc4d, Ssc5d, Ssh1, Ssh2, Ssh3, Ssmem1, Ssna1, Sspn, Sspo, Ssr1, Ssr2, Ssr3, Ssr4,
Ssrp1, Sstr1, Sstr2, Sstr3, Sstr4, Ssu2, Ssu72, Ssx2ip, St13, St14, St18, St3gal2, St3gal3, St3gal4, St3gal5, St3gal6, St6gal1, St6gal2, St6galnac1, St6galnac2, St6galnac3, St6galnac4, St6galnac5, St6galnac6, St7,
St7l, St8sia1, St8sia2, St8sia3, St8sia4, St8sia5, St8sia6, Stab1, Stab2, Stac, Stac2, Stac3, Stag1, Stag2, Stag3, Stam, Stam2, Stambp, Stambpl1, Stap1, Stap2, Stard10, Stard13, Stard3, Stard3nl,
Stard4, Stard5, Stard6, Stard7, Stard8, Stard9, Stat3, Stat5a, Stat5b, Stat6, Stau1, Stau2, Stbd1, Stc2, Steap1, Steap2, Steap3, Steap4, Stfa2l1, Stfa3, Stil, Stim1, Stim2, Stimate, Sting1,
Stip1, Stk10, Stk11, Stk11ip, Stk16, Stk17b, Stk24, Stk25, Stk26, Stk3, Stk31, Stk32a, Stk32b, Stk32c, Stk33, Stk35, Stk36, Stk38, Stk38l, Stk39, Stk4, Stk40, Stkld1, Stmn1, Stmn2,
Stmn3, Stmn4, Stn1, Stom, Stoml1, Stoml2, Ston1, Ston2, Stox1, Stox2, Stpg1, Stpg2, Stpg3, Stpg4, Stra6, Stra6l, Stra8, Strada, Stradb, Strap, Strbp, Strc, Strip1, Strip2, Strn,
Strn3, Strn4, Stt3a, Stt3b, Stub1, Stum, Stx11, Stx12, Stx16, Stx17, Stx18, Stx1a, Stx1b, Stx2, Stx3, Stx4a, Stx5a, Stx6, Stx7, Stx8, Stxbp1, Stxbp2, Stxbp3, Stxbp4, Stxbp5,
Stxbp6, Styk1, Styx, Styxl1, Sub1, Sucla2, Suclg1, Sucnr1, Suco, Suds3, Sufu, Sugct, Sugp1, Sugp2, Sugt1, Sulf1, Sulf2, Sult2b1, Sult4a1, Sult5a1, Sult6b1, Sult6b2, Sumf1, Sumf2, Sumo1,
Sumo2, Sumo3, Sun1, Sun2, Suox, Supt16, Supt20, Supt3, Supt4a, Supt5, Supt6, Supt7l, Supv3l1, Surf1, Surf2, Surf4, Surf6, Susd1, Susd2, Susd3, Susd4, Susd5, Susd6, Suv39h1, Suv39h2,
Suz12, Sv2a, Sv2b, Sv2c, Svbp, Svep1, Svil, Svop, Svopl, Swap70, Swi5, Swsap1, Swt1, Syap1, Syce1l, Syce2, Syce3, Sycn, Sycp1, Sycp2, Sycp2l, Sycp3, Syde1, Syde2, Syf2,
Syk, Sympk, Syn1, Syn2, Syn3, Syna, Syncrip, Syndig1, Syndig1l, Syne1, Syne2, Syne3, Syne4, Syngap1, Syngr1, Syngr2, Syngr3, Syngr4, Synj1, Synj2, Synj2bp, Synm, Synpo, Synpo2, Synpo2l,
Synpr, Synrg, Syp, Sypl1, Sypl2, Sys1, Syt10, Syt11, Syt12, Syt13, Syt14, Syt16, Syt2, Syt3, Syt5, Syt6, Syt7, Syt8, Syt9, Sytl1, Sytl3, Sytl4, Syvn1, Szrd1, Szt2,
T, Taar8b, Tab1, Tab2, Tab3, Tac1, Tac2, Tac4, Tacc1, Tacc2, Tacc3, Taco1, Tacr1, Tacstd2, Tada1, Tada2a, Tada2b, Tada3, Taf1, Taf10, Taf11, Taf12, Taf13, Taf15, Taf1a,
Taf1b, Taf1c, Taf1d, Taf3, Taf4, Taf4b, Taf5, Taf5l, Taf6, Taf6l, Taf7, Taf7l, Taf7l2, Taf8, Taf9, Taf9b, Tafa1, Tafa2, Tafa3, Tafa5, Tagap, Tagln, Tagln2, Tagln3, Tal1,
Tal2, Taldo1, Tamalin, Tamm41, Tanc1, Tanc2, Tango2, Tango6, Tank, Taok1, Taok2, Taok3, Tap1, Tap2, Tapbp, Tapbpl, Tapt1, Tarbp1, Tarbp2, Tardbp, Tarm1, Tars1, Tars2, Tars3, Tas1r1,
Tas1r2, Tas2r125, Tas2r139, Tas2r143, Tas2r40, Tas2r41, Tasl2, Tasor, Tasor2, Tasp1, Tat, Tatdn1, Tatdn2, Tatdn3, Tax1bp1, Tax1bp3, Taz, Tbata, Tbc1d1, Tbc1d10a, Tbc1d10b, Tbc1d10c, Tbc1d12, Tbc1d13, Tbc1d14,
Tbc1d15, Tbc1d16, Tbc1d17, Tbc1d19, Tbc1d2, Tbc1d20, Tbc1d22a, Tbc1d22b, Tbc1d23, Tbc1d24, Tbc1d25, Tbc1d2b, Tbc1d30, Tbc1d31, Tbc1d32, Tbc1d4, Tbc1d5, Tbc1d7, Tbc1d8, Tbc1d8b, Tbc1d9, Tbc1d9b, Tbca, Tbcb, Tbcc,
Tbccd1, Tbcd, Tbce, Tbcel, Tbck, Tbk1, Tbkbp1, Tbl1x, Tbl1xr1, Tbl2, Tbl3, Tbp, Tbpl1, Tbpl2, Tbr1, Tbrg1, Tbrg4, Tbx1, Tbx10, Tbx15, Tbx18, Tbx19, Tbx2, Tbx20, Tbx21,
Tbx3, Tbx4, Tbx5, Tbx6, Tbxas1, Tc2n, Tcaf1, Tcaf2, Tcaim, Tcam1, Tcap, Tcea1, Tcea2, Tceal8, Tceal9, Tceanc, Tceanc2, Tcerg1, Tcerg1l, Tcf12, Tcf19, Tcf20, Tcf23, Tcf24, Tcf25,
Tcf3, Tcf4, Tcf7, Tcf7l2, Tcfl5, Tchp, Tcim, Tcirg1, Tcn2, Tcof1, Tcp1, Tcp11, Tcp11l1, Tcp11l2, Tcstv6a, Tcta, Tcte2, Tctn1, Tctn3, Tdg, Tdh, Tdp1, Tdp2, Tdpoz4, Tdrd1,
Tdrd12, Tdrd3, Tdrd5, Tdrd6, Tdrd7, Tdrd9, Tdrkh, Tdrp, Tead2, Tead3, Tec, Tecpr1, Tecpr2, Tecr, Tecta, Tedc1, Tedc2, Teddm1b, Teddm2, Tef, Tefm, Tekt2, Tekt5, Telo2, Ten1,
Tenm2, Tenm3, Tenm4, Tent2, Tent4a, Tent4b, Tent5a, Tent5b, Tent5c, Tent5d, Tep1, Tepsin, Terb2, Terf1, Terf2, Terf2ip, Tert, Tes, Tesc, Tescl, Tesk1, Tesk2, Tesmin, Tespa1, Tet1,
Tet2, Tet3, Tex10, Tex12, Tex13c1, Tex14, Tex15, Tex19.1, Tex19.2, Tex2, Tex22, Tex26, Tex261, Tex264, Tex30, Tex36, Tex44, Tex48, Tex52, Tex53, Tex54, Tex55, Tex9, Tfam, Tfap2c,
Tfap4, Tfb1m, Tfb2m, Tfcp2, Tfcp2l1, Tfdp1, Tfdp2, Tfe3, Tfeb, Tfec, Tff1, Tff2, Tfg, Tfip11, Tfpi, Tfpt, Tfr2, Tfrc, Tg, Tgds, Tgfa, Tgfb1, Tgfb1i1, Tgfb2, Tgfb3,
Tgfbi, Tgfbr1, Tgfbr2, Tgfbr3, Tgfbr3l, Tgfbrap1, Tgif1, Tgif2, Tgm1, Tgm2, Tgm4, Tgm7, Tgoln1, Tgs1, Tgtp1, Tgtp2, Th, Tha1, Thada, Thap1, Thap11, Thap12, Thap2, Thap3, Thap4,
Thap7, Thbd, Thbs1, Thbs3, Them4, Them5, Them6, Them7, Themis, Themis2, Thg1l, Thnsl1, Thnsl2, Thoc1, Thoc2, Thoc2l, Thoc3, Thoc6, Thoc7, Thop1, Thpo, Thra, Thrap3, Thrb, Thsd1,
Thsd4, Thsd7a, Thsd7b, Thtpa, Thumpd1, Thumpd2, Thumpd3, Thy1, Thyn1, Tia1, Tial1, Tiam1, Tiam2, Ticam1, Ticam2, Ticrr, Tifa, Tifab, Tigar, Tigd2, Tigd3, Tigd4, Tigd5, Tigit, Timcc,
Timd5, Timeless, Timm10, Timm10b, Timm13, Timm17a, Timm17b, Timm21, Timm22, Timm23, Timm29, Timm44, Timm50, Timm8a1, Timm8a2, Timm8b, Timm9, Timmdc1, Timp1, Timp2, Timp3, Timp4, Tinagl1, Tinf2, Tiparp,
Tipin, Tiprl, Tirap, Tjap1, Tjp1, Tjp2, Tjp3, Tk1, Tk2, Tkfc, Tkt, Tlcd1, Tlcd2, Tlcd3a, Tlcd3b, Tlcd5, Tldc2, Tle1, Tle2, Tle3, Tle4, Tle5, Tle6, Tle7, Tlk1,
Tlk2, Tll2, Tln1, Tlnrd1, Tlr1, Tlr11, Tlr12, Tlr13, Tlr2, Tlr3, Tlr4, Tlr5, Tlr6, Tlr7, Tlr8, Tlr9, Tlx2, Tlx3, Tm2d1, Tm2d2, Tm2d3, Tm4sf1, Tm4sf19, Tm4sf5, Tm6sf1,
Tm6sf2, Tm7sf2, Tm7sf3, Tm9sf1, Tm9sf2, Tm9sf3, Tm9sf4, Tma16, Tma7, Tmbim1, Tmbim4, Tmbim6, Tmbim7, Tmc2, Tmc3, Tmc4, Tmc6, Tmc7, Tmc8, Tmcc1, Tmcc2, Tmcc3, Tmco1, Tmco4, Tmco5a,
Tmco6, Tmed1, Tmed10, Tmed2, Tmed3, Tmed4, Tmed5, Tmed7, Tmed8, Tmed9, Tmeff2, Tmem100, Tmem101, Tmem102, Tmem106a, Tmem106b, Tmem106c, Tmem107, Tmem108, Tmem109, Tmem11, Tmem114, Tmem115, Tmem116, Tmem117,
Tmem119, Tmem120a, Tmem120b, Tmem121, Tmem121b, Tmem123, Tmem125, Tmem126a, Tmem126b, Tmem127, Tmem128, Tmem129, Tmem131, Tmem131l, Tmem132a, Tmem132b, Tmem132c, Tmem132d, Tmem132e, Tmem135, Tmem138, Tmem139, Tmem140, Tmem141, Tmem143,
Tmem144, Tmem145, Tmem147, Tmem14a, Tmem14c, Tmem150a, Tmem150b, Tmem150c, Tmem151a, Tmem154, Tmem156, Tmem158, Tmem160, Tmem161a, Tmem161b, Tmem163, Tmem164, Tmem165, Tmem167, Tmem167b, Tmem168, Tmem169, Tmem170, Tmem170b, Tmem171,
Tmem175, Tmem176a, Tmem176b, Tmem177, Tmem178, Tmem178b, Tmem179, Tmem179b, Tmem18, Tmem181a, Tmem183a, Tmem184a, Tmem184b, Tmem184c, Tmem185a, Tmem185b, Tmem186, Tmem19, Tmem190, Tmem191, Tmem192, Tmem196, Tmem198, Tmem198b, Tmem200a,
Tmem200c, Tmem201, Tmem203, Tmem204, Tmem205, Tmem208, Tmem209, Tmem210, Tmem213, Tmem214, Tmem215, Tmem216, Tmem217, Tmem218, Tmem219, Tmem220, Tmem221, Tmem222, Tmem223, Tmem229a, Tmem229b, Tmem230, Tmem231, Tmem232, Tmem233,
Tmem234, Tmem235, Tmem237, Tmem238, Tmem238l, Tmem239, Tmem240, Tmem242, Tmem243, Tmem245, Tmem248, Tmem25, Tmem253, Tmem256, Tmem258, Tmem259, Tmem26, Tmem260, Tmem263, Tmem265, Tmem266, Tmem267, Tmem268, Tmem269, Tmem270,
Tmem271rt, Tmem273, Tmem275, Tmem278, Tmem33, Tmem35a, Tmem35b, Tmem37, Tmem38a, Tmem38b, Tmem39a, Tmem39b, Tmem40, Tmem41a, Tmem41b, Tmem42, Tmem43, Tmem44, Tmem47, Tmem50a, Tmem50b, Tmem51, Tmem52, Tmem52b, Tmem53,
Tmem54, Tmem59, Tmem59l, Tmem60, Tmem62, Tmem63a, Tmem63b, Tmem63c, Tmem64, Tmem65, Tmem67, Tmem68, Tmem69, Tmem70, Tmem71, Tmem72, Tmem74b, Tmem79, Tmem80, Tmem81, Tmem82, Tmem86a, Tmem87a, Tmem87b, Tmem88,
Tmem89, Tmem8b, Tmem9, Tmem91, Tmem94, Tmem95, Tmem97, Tmem98, Tmem9b, Tmf1, Tmie, Tmigd1, Tmigd3, Tmod1, Tmod2, Tmod3, Tmod4, Tmpo, Tmppe, Tmprss12, Tmprss13, Tmprss2, Tmprss3, Tmprss4, Tmprss6,
Tmprss7, Tmprss9, Tmsb10, Tmsb4x, Tmt1a, Tmt1b, Tmtc1, Tmtc2, Tmtc3, Tmtc4, Tmub1, Tmub2, Tmx1, Tmx2, Tmx3, Tmx4, Tnc, Tnf, Tnfaip1, Tnfaip2, Tnfaip3, Tnfaip6, Tnfaip8, Tnfaip8l1, Tnfaip8l2,
Tnfaip8l3, Tnfrsf10b, Tnfrsf11a, Tnfrsf12a, Tnfrsf13b, Tnfrsf13c, Tnfrsf14, Tnfrsf17, Tnfrsf18, Tnfrsf19, Tnfrsf1a, Tnfrsf1b, Tnfrsf21, Tnfrsf22, Tnfrsf23, Tnfrsf25, Tnfrsf26, Tnfrsf4, Tnfrsf8, Tnfrsf9, Tnfsf10, Tnfsf11, Tnfsf12, Tnfsf13, Tnfsf13b,
Tnfsf14, Tnfsf18, Tnfsf4, Tnfsf8, Tnfsf9, Tnfsfm13, Tnik, Tnip1, Tnip2, Tnip3, Tnk1, Tnk2, Tnks, Tnks2, Tnnc2, Tnni1, Tnni2, Tnni3, Tnnt1, Tnnt2, Tnnt3, Tnpo1, Tnpo2, Tnpo3, Tnr,
Tnrc18, Tnrc6a, Tnrc6b, Tnrc6c, Tns1, Tns3, Tns4, Tob1, Tob2, Toe1, Togaram1, Togaram2, Tollip, Tom1, Tom1l1, Tom1l2, Tomm20, Tomm20l, Tomm22, Tomm34, Tomm40, Tomm40l, Tomm5, Tomm6, Tomm7,
Tomm70a, Tomt, Top1, Top1mt, Top2a, Top2b, Top3a, Top3b, Top6bl, Topbp1, Topors, Tor1a, Tor1aip1, Tor1aip2, Tor1b, Tor2a, Tor3a, Tor4a, Tox, Tox2, Tox4, Tp63, Tpbg, Tpcn1, Tpcn2,
Tpd52, Tpd52l1, Tpd52l2, Tpgs1, Tpgs2, Tph1, Tph2, Tpi1, Tpk1, Tpm1, Tpm2, Tpm3, Tpm4, Tpmt, Tpp1, Tpp2, Tppp, Tppp3, Tpr, Tpra1, Tprg1l, Tprkb, Tprn, Tpsab1, Tpsb2,
Tpsg1, Tpst1, Tpst2, Tpt1, Tpx2, Tra2a, Tra2b, Trabd, Trabd2b, Trac, Tradd, Traf1, Traf2, Traf3, Traf3ip2, Traf3ip3, Traf4, Traf5, Traf6, Traf7, Trafd1, Traip, Traj11, Traj23, Traj24,
Traj37, Traj38, Traj50, Traj6, Traj7, Traj9, Trak2, Tram1, Tram2, Trank1, Trap1, Trappc1, Trappc10, Trappc11, Trappc12, Trappc13, Trappc14, Trappc2, Trappc2b, Trappc2l, Trappc3, Trappc3l, Trappc4, Trappc6a, Trappc6b,
Trappc8, Trappc9, Trarg1, Trav10n, Trav13d-4, Trav13n-4, Trav14-3, Trav14d-3-dv8, Trav17, Trav3-4, Trav6n-6, Trav8d-2, Trbc2, Trbj1-4, Trbj1-5, Trbj2-1, Trbj2-2, Trbj2-3, Trbj2-4, Trbj2-5, Trbj2-7, Trbv1, Trbv12-1, Trbv12-2, Trbv15,
Trbv2, Trbv20, Trbv26, Trbv3, Trbv30, Trbv31, Trcg1, Trdmt1, Trdv2-2, Treh, Trem1, Trem2, Trem3, Treml2, Treml4, Treml6, Trex1, Trf, Trgj2, Trgj3, Trgv7, Trh, Trhr, Trhr2, Triap1,
Trib1, Trib2, Trib3, Tril, Trim11, Trim12a, Trim12c, Trim13, Trim14, Trim15, Trim16, Trim17, Trim2, Trim21, Trim23, Trim24, Trim25, Trim26, Trim27, Trim28, Trim29, Trim3, Trim30a, Trim30b, Trim30c,
Trim30d, Trim32, Trim34a, Trim34b, Trim35, Trim36, Trim37, Trim39, Trim41, Trim42, Trim44, Trim45, Trim46, Trim47, Trim5, Trim52, Trim54, Trim56, Trim58, Trim59, Trim6, Trim62, Trim65, Trim67, Trim68,
Trim69, Trim7, Trim75, Trim8, Trim80, Trim9, Trio, Triobp, Trip10, Trip11, Trip12, Trip13, Trip4, Trip6, Triqk, Trir, Trit1, Trmo, Trmt1, Trmt10a, Trmt10b, Trmt10c, Trmt11, Trmt112, Trmt13,
Trmt1l, Trmt2a, Trmt2b, Trmt44, Trmt5, Trmt6, Trmt61a, Trmt9b, Trmu, Trnau1ap, Trnp1, Trnt1, Troap, Trp53, Trp53bp1, Trp53bp2, Trp53i11, Trp53i13, Trp53inp1, Trp53inp2, Trp53rka, Trp53rkb, Trp53tg5, Trp73, Trpc1,
Trpc2, Trpc3, Trpc4ap, Trpc7, Trpd52l3, Trpm1, Trpm2, Trpm3, Trpm4, Trpm5, Trpm6, Trpm7, Trpm8, Trps1, Trpt1, Trpv1, Trpv2, Trpv4, Trpv6, Trrap, Trub1, Trub2, Tsacc, Tsc1, Tsc2,
Tsc22d1, Tsc22d2, Tsc22d3, Tsc22d4, Tsen15, Tsen2, Tsen34, Tsen54, Tsfm, Tsg101, Tsga10, Tsga10ip, Tshr, Tshz1, Tshz2, Tshz3, Tsks, Tsku, Tsn, Tsnax, Tsnaxip1, Tspan1, Tspan11, Tspan12, Tspan13,
Tspan14, Tspan15, Tspan17, Tspan18, Tspan2, Tspan3, Tspan31, Tspan32, Tspan33, Tspan4, Tspan5, Tspan6, Tspan8, Tspan9, Tspear, Tspo, Tspo2, Tspoap1, Tspyl1, Tspyl2, Tspyl3, Tspyl4, Tsr1, Tsr2, Tsr3,
Tssc4, Tssk2, Tssk3, Tssk6, Tst, Tstd1, Tstd2, Tstd3, Ttbk1, Ttbk2, Ttc1, Ttc12, Ttc13, Ttc14, Ttc16, Ttc17, Ttc19, Ttc21a, Ttc21b, Ttc22, Ttc23, Ttc23l, Ttc24, Ttc27, Ttc28,
Ttc3, Ttc32, Ttc33, Ttc34, Ttc38, Ttc39a, Ttc39b, Ttc39c, Ttc39d, Ttc4, Ttc41, Ttc5, Ttc7, Ttc7b, Ttc8, Ttc9, Ttc9b, Ttc9c, Ttf1, Ttf2, Tti1, Tti2, Ttk, Ttl, Ttll1,
Ttll10, Ttll11, Ttll12, Ttll13, Ttll3, Ttll4, Ttll5, Ttll6, Ttll7, Ttll8, Ttll9, Ttn, Ttpa, Ttpal, Ttyh1, Ttyh2, Ttyh3, Tub, Tuba1a, Tuba1b, Tuba1c, Tuba3a, Tuba4a, Tuba8, Tubb1,
Tubb2a, Tubb2b, Tubb4b, Tubb5, Tubb6, Tubd1, Tube1, Tubg1, Tubg2, Tubgcp2, Tubgcp3, Tubgcp4, Tubgcp5, Tubgcp6, Tufm, Tulp1, Tulp2, Tulp3, Tulp4, Tunar, Tusc1, Tusc2, Tusc3, Tut1, Tut4,
Tut7, Tvp23a, Tvp23b, Twf1, Twf2, Twist1, Twnk, Twsg1, Txk, Txlna, Txlnb, Txlng, Txn1, Txn2, Txndc11, Txndc12, Txndc15, Txndc16, Txndc17, Txndc5, Txndc9, Txnip, Txnl1, Txnl4a, Txnl4b,
Txnrd1, Txnrd2, Txnrd3, Tyk2, Tymp, Tyms, Tyro3, Tyrobp, Tyrp1, Tysnd1, Tyw1, Tyw2, Tyw3, Tyw5, Tzmp1, U2af1, U2af1l4, U2af2, U2surp, U90926, Uaca, Uap1, Uap1l1, Uba1, Uba2,
Uba3, Uba5, Uba52, Uba6, Uba7, Ubac1, Ubac2, Ubald1, Ubald2, Ubap1, Ubap2, Ubap2l, Ubash3a, Ubash3b, Ubb, Ubc, Ube2a, Ube2b, Ube2c, Ube2d1, Ube2d2a, Ube2d2b, Ube2d3, Ube2e1, Ube2e2,
Ube2e3, Ube2f, Ube2fb, Ube2g1, Ube2g2, Ube2h, Ube2i, Ube2j1, Ube2j2, Ube2k, Ube2l3, Ube2l6, Ube2m, Ube2n, Ube2o, Ube2q1, Ube2q2, Ube2q2l, Ube2ql1, Ube2r2, Ube2s, Ube2t, Ube2v1, Ube2v2, Ube2w,
Ube2z, Ube3a, Ube3b, Ube3c, Ube3d, Ube4a, Ube4b, Ubfd1, Ubiad1, Ubl3, Ubl4a, Ubl5, Ubl7, Ublcp1, Ubn1, Ubn2, Ubox5, Ubp1, Ubqln1, Ubqln2, Ubqln4, Ubr1, Ubr2, Ubr3, Ubr4,
Ubr5, Ubr7, Ubtd1, Ubtd2, Ubtfl1, Ubxn1, Ubxn10, Ubxn11, Ubxn2a, Ubxn2b, Ubxn4, Ubxn6, Ubxn7, Ubxn8, Uchl1, Uchl3, Uchl5, Uck1, Uck2, Uckl1, Ucp1, Ucp2, Uevld, Ufc1, Ufd1,
Ufl1, Ufm1, Ufsp1, Ufsp2, Ugcg, Ugdh, Uggt1, Uggt2, Ugp2, Ugt1a1, Ugt1a2, Ugt1a6a, Ugt1a6b, Ugt1a8, Ugt3a1, Ugt8a, Uhmk1, Uhrf1, Uhrf2, Uimc1, Ulbp1, Ulk1, Ulk2, Ulk3, Ulk4,
Umad1, Umodl1, Umps, Unc119, Unc119b, Unc13a, Unc13b, Unc13d, Unc45a, Unc45b, Unc50, Unc5a, Unc5b, Unc5c, Unc5cl, Unc5d, Unc79, Unc80, Unc93a, Unc93a2, Unc93b1, Ung, Unk, Unkl, Upb1,
Upf1, Upf2, Upf3a, Upf3b, Upk1a, Upk1b, Upk2, Upk3bl, Upp1, Upp2, Uprt, Uqcc1, Uqcc2, Uqcc3, Uqcc4, Uqcc5, Uqcc6, Uqcr10, Uqcr11, Uqcrb, Uqcrc1, Uqcrc2, Uqcrfs1, Uqcrh, Uqcrq,
Urad, Urah, Urb1, Urb2, Urgcp, Uri1, Urm1, Urod, Uros, Usb1, Use1, Usf1, Usf2, Usf3, Ush1c, Ush1g, Ushbp1, Uso1, Usp1, Usp10, Usp11, Usp12, Usp13, Usp14, Usp15,
Usp16, Usp18, Usp19, Usp2, Usp20, Usp21, Usp22, Usp24, Usp25, Usp27x, Usp28, Usp29, Usp3, Usp30, Usp31, Usp32, Usp33, Usp34, Usp35, Usp36, Usp37, Usp38, Usp39, Usp4, Usp40,
Usp42, Usp43, Usp44, Usp45, Usp46, Usp47, Usp48, Usp49, Usp5, Usp50, Usp53, Usp54, Usp6nl, Usp8, Usp9x, Uspl1, Ust, Utp11, Utp14a, Utp14b, Utp15, Utp18, Utp20, Utp23, Utp25,
Utp3, Utp4, Utp6, Uty, Uvrag, Uvssa, Uxs1, Uxt, V1rd18, Vac14, Vamp1, Vamp2, Vamp3, Vamp4, Vamp5, Vamp8, Vangl1, Vangl2, Vapa, Vapb, Vars1, Vars2, Vash1, Vash2, Vasn,
Vasp, Vat1, Vav1, Vav2, Vav3, Vax1, Vax2, Vbp1, Vcam1, Vcan, Vcf1, Vcf2, Vcl, Vcp, Vcpip1, Vcpkmt, Vdac1, Vdac2, Vdac3, Vdr, Vegfa, Vegfb, Vegfc, Vegfd, Veph1,
Vezf1, Vezt, Vgf, Vgll1, Vgll2, Vgll3, Vgll4, Vhl, Vil1, Vill, Vim, Vipas39, Vipr1, Vipr2, Virma, Vkorc1, Vkorc1l1, Vldlr, Vma12, Vma21, Vma22, Vmac, Vmn1r191, Vmn1r203, Vmn1r210,
Vmn1r38, Vmn1r4, Vmn1r66, Vmn2r102, Vmn2r17, Vmn2r67, Vmn2r69, Vmn2r78, Vmn2r93, Vmp1, Vnn3, Vopp1, Vpreb1a, Vps11, Vps13a, Vps13b, Vps13c, Vps13d, Vps16, Vps18, Vps25, Vps26a, Vps26b, Vps26c, Vps28,
Vps29, Vps33a, Vps33b, Vps35, Vps35l, Vps36, Vps37a, Vps37b, Vps37c, Vps37d, Vps39, Vps41, Vps45, Vps4a, Vps4b, Vps50, Vps51, Vps52, Vps53, Vps54, Vps72, Vps8, Vps9d1, Vrk1, Vrk2,
Vrk3, Vrtn, Vsig10, Vsir, Vstm2a, Vstm2b, Vstm2l, Vsx1, Vsx2, Vta1, Vtcn1, Vti1a, Vti1b, Vtn, Vwa1, Vwa2, Vwa3a, Vwa3b, Vwa5a, Vwa5b1, Vwa5b2, Vwa7, Vwa8, Vwc2, Vwc2l,
Vwce, Vwde, Vwf, Wac, Wapl, Wars1, Wars2, Was, Wasf1, Wasf2, Washc1, Washc2, Washc3, Washc4, Washc5, Wasl, Wbp1, Wbp11, Wbp1l, Wbp2, Wbp2nl, Wbp4, Wdcp, Wdfy1, Wdfy2,
Wdfy3, Wdfy4, Wdhd1, Wdpcp, Wdr1, Wdr11, Wdr12, Wdr13, Wdr17, Wdr18, Wdr19, Wdr24, Wdr25, Wdr26, Wdr27, Wdr3, Wdr31, Wdr33, Wdr35, Wdr36, Wdr37, Wdr38, Wdr4, Wdr41, Wdr43,
Wdr44, Wdr45, Wdr45b, Wdr46, Wdr47, Wdr48, Wdr5, Wdr53, Wdr54, Wdr55, Wdr59, Wdr5b, Wdr6, Wdr62, Wdr7, Wdr70, Wdr72, Wdr73, Wdr74, Wdr75, Wdr76, Wdr77, Wdr81, Wdr82, Wdr83,
Wdr83os, Wdr86, Wdr89, Wdr90, Wdr91, Wdr93, Wdr95, Wdsub1, Wdtc1, Wee1, Wfdc1, Wfdc10, Wfdc11, Wfdc12, Wfdc15a, Wfdc15b, Wfdc17, Wfdc18, Wfdc21, Wfdc3, Wfdc5, Wfdc8, Wfikkn1, Wfikkn2, Wfs1,
Whamm, Whr1, Whrn, Wif1, Wipf1, Wipf2, Wipf3, Wipi1, Wipi2, Wiz, Wls, Wnk1, Wnk2, Wnk4, Wnt1, Wnt10a, Wnt10b, Wnt11, Wnt16, Wnt2b, Wnt3, Wnt3a, Wnt5a, Wnt5b, Wnt6,
Wnt7a, Wnt7b, Wnt9a, Wnt9b, Wrap53, Wrap73, Wrn, Wrnip1, Wsb1, Wsb2, Wscd1, Wscd2, Wtap, Wtip, Wwc1, Wwc2, Wwox, Wwp1, Wwp2, Wwtr1, Xab2, Xaf1, Xbp1, Xcl1, Xcr1,
Xdh, Xiap, Xirp1, Xk, Xkr5, Xkr6, Xkr7, Xkr8, Xkrx, Xlr, Xndc1, Xntrpc, Xpa, Xpc, Xpnpep1, Xpnpep2, Xpnpep3, Xpo1, Xpo4, Xpo5, Xpo6, Xpo7, Xpot, Xpr1, Xrcc1,
Xrcc2, Xrcc3, Xrcc4, Xrcc5, Xrcc6, Xrn1, Xrn2, Xrra1, Xtbd1, Xxylt1, Xylb, Xylt1, Xylt2, Yae1d1, Yaf2, Yap1, Yars1, Yars2, Ybey, Ybx1, Ybx2, Ybx3, Ydjc, Yeats2, Yeats4,
Yes1, Yif1a, Yif1b, Yipf1, Yipf2, Yipf3, Yipf4, Yipf5, Yipf6, Yipf7, Yjefn3, Yju2, Yju2b, Ykt6, Ylpm1, Yme1l1, Yod1, Ypel1, Ypel2, Ypel3, Ypel4, Ypel5, Yrdc, Ythdc1, Ythdc2,
Ythdf1, Ythdf2, Ythdf3, Ywhab, Ywhae, Ywhag, Ywhah, Ywhaq, Ywhaz, Yy1, Yy2, Zan, Zap70, Zar1, Zbbx, Zbed3, Zbed4, Zbed6, Zbp1, Zbtb1, Zbtb10, Zbtb11, Zbtb12, Zbtb14, Zbtb16,
Zbtb17, Zbtb18, Zbtb2, Zbtb20, Zbtb21, Zbtb22, Zbtb24, Zbtb25, Zbtb26, Zbtb3, Zbtb32, Zbtb33, Zbtb34, Zbtb35, Zbtb37, Zbtb38, Zbtb39, Zbtb4, Zbtb40, Zbtb41, Zbtb42, Zbtb43, Zbtb44, Zbtb45, Zbtb46,
Zbtb47, Zbtb48, Zbtb49, Zbtb5, Zbtb6, Zbtb7a, Zbtb7b, Zbtb7c, Zbtb8a, Zbtb8b, Zbtb8os, Zbtb9, Zc2hc1a, Zc2hc1c, Zc3h10, Zc3h11a, Zc3h12a, Zc3h12b, Zc3h12c, Zc3h12d, Zc3h13, Zc3h14, Zc3h15, Zc3h18, Zc3h3,
Zc3h4, Zc3h6, Zc3h7a, Zc3h8, Zc3hav1, Zc3hav1l, Zc3hc1, Zc4h2, Zcchc10, Zcchc12, Zcchc14, Zcchc17, Zcchc18, Zcchc2, Zcchc24, Zcchc3, Zcchc4, Zcchc7, Zcchc8, Zcchc9, Zcrb1, Zcwpw1, Zdhhc1, Zdhhc12, Zdhhc13,
Zdhhc14, Zdhhc15, Zdhhc16, Zdhhc17, Zdhhc18, Zdhhc19, Zdhhc2, Zdhhc20, Zdhhc21, Zdhhc22, Zdhhc23, Zdhhc24, Zdhhc3, Zdhhc4, Zdhhc5, Zdhhc6, Zdhhc7, Zdhhc8, Zdhhc9, Zeb1, Zeb2, Zer1, Zfand1, Zfand2a, Zfand2b,
Zfand3, Zfand4, Zfand5, Zfand6, Zfas1, Zfat, Zfc3h1, Zfhx2, Zfhx3, Zfhx4, Zfp1, Zfp1003, Zfp1006, Zfp1008, Zfp101, Zfp105, Zfp106, Zfp109, Zfp11, Zfp110, Zfp111, Zfp113, Zfp114, Zfp119a, Zfp119b,
Zfp12, Zfp120, Zfp128, Zfp13, Zfp14, Zfp141, Zfp142, Zfp143, Zfp146, Zfp148, Zfp157, Zfp160, Zfp169, Zfp174, Zfp180, Zfp182, Zfp184, Zfp185, Zfp189, Zfp2, Zfp202, Zfp207, Zfp212, Zfp213, Zfp217,
Zfp219, Zfp229, Zfp235, Zfp236, Zfp239, Zfp24, Zfp248, Zfp251, Zfp26, Zfp260, Zfp263, Zfp266, Zfp267, Zfp268, Zfp27, Zfp273, Zfp275, Zfp276, Zfp277, Zfp28, Zfp280b, Zfp280c, Zfp280d, Zfp281, Zfp282,
Zfp286, Zfp287, Zfp292, Zfp296, Zfp3, Zfp30, Zfp300, Zfp316, Zfp318, Zfp319, Zfp322a, Zfp324, Zfp326, Zfp329, Zfp334, Zfp335, Zfp341, Zfp346, Zfp35, Zfp354a, Zfp354b, Zfp354c, Zfp358, Zfp36, Zfp362,
Zfp365, Zfp366, Zfp367, Zfp369, Zfp36l1, Zfp36l2, Zfp37, Zfp382, Zfp383, Zfp384, Zfp385a, Zfp385b, Zfp385c, Zfp386, Zfp39, Zfp395, Zfp397, Zfp398, Zfp40, Zfp407, Zfp408, Zfp41, Zfp410, Zfp414, Zfp418,
Zfp420, Zfp422, Zfp423, Zfp426, Zfp428, Zfp429, Zfp438, Zfp442, Zfp444, Zfp446, Zfp449, Zfp451, Zfp455, Zfp456, Zfp457, Zfp458, Zfp459, Zfp46, Zfp462, Zfp467, Zfp472, Zfp473, Zfp488, Zfp493, Zfp503,
Zfp507, Zfp51, Zfp511, Zfp512, Zfp512b, Zfp513, Zfp516, Zfp518a, Zfp518b, Zfp521, Zfp523, Zfp524, Zfp526, Zfp53, Zfp532, Zfp536, Zfp54, Zfp541, Zfp551, Zfp553, Zfp558, Zfp560, Zfp563, Zfp566, Zfp568,
Zfp57, Zfp574, Zfp575, Zfp579, Zfp58, Zfp580, Zfp583, Zfp592, Zfp593, Zfp593os, Zfp595, Zfp597, Zfp598, Zfp599, Zfp60, Zfp605, Zfp606, Zfp607a, Zfp607b, Zfp608, Zfp609, Zfp61, Zfp612, Zfp617, Zfp618,
Zfp619, Zfp62, Zfp622, Zfp623, Zfp628, Zfp629, Zfp637, Zfp638, Zfp639, Zfp64, Zfp641, Zfp644, Zfp646, Zfp648, Zfp65, Zfp652, Zfp653, Zfp655, Zfp658, Zfp661, Zfp663, Zfp664, Zfp667, Zfp668, Zfp672,
Zfp677, Zfp68, Zfp687, Zfp688, Zfp689, Zfp69, Zfp691, Zfp692, Zfp696, Zfp697, Zfp7, Zfp703, Zfp704, Zfp706, Zfp707, Zfp708, Zfp709, Zfp710, Zfp712, Zfp715, Zfp719, Zfp729a, Zfp729b, Zfp738, Zfp74,
Zfp740, Zfp746, Zfp747, Zfp747l1, Zfp748, Zfp750, Zfp758, Zfp759, Zfp760, Zfp763, Zfp764, Zfp764l1, Zfp768, Zfp770, Zfp771, Zfp777, Zfp784, Zfp786, Zfp787, Zfp788, Zfp790, Zfp791, Zfp799, Zfp800, Zfp808,
Zfp809, Zfp81, Zfp810, Zfp811, Zfp819, Zfp82, Zfp820, Zfp821, Zfp825, Zfp827, Zfp830, Zfp839, Zfp84, Zfp846, Zfp85, Zfp850, Zfp865, Zfp866, Zfp867, Zfp868, Zfp869, Zfp87, Zfp871, Zfp872, Zfp874a,
Zfp874b, Zfp879, Zfp882, Zfp90, Zfp91, Zfp92, Zfp93, Zfp930, Zfp932, Zfp933, Zfp935, Zfp936, Zfp938, Zfp94, Zfp940, Zfp941, Zfp942, Zfp943, Zfp944, Zfp945, Zfp946, Zfp948, Zfp949, Zfp950, Zfp951,
Zfp952, Zfp953, Zfp954, Zfp956, Zfp957, Zfp958, Zfp959, Zfp961, Zfp963, Zfp971, Zfp974, Zfp975, Zfp981, Zfp982, Zfp984, Zfp988, Zfp994, Zfp995, Zfpl1, Zfpm1, Zfr, Zfr2, Zfx, Zfyve1, Zfyve16,
Zfyve19, Zfyve21, Zfyve26, Zfyve27, Zfyve28, Zfyve9, Zg16, Zglp1, Zgpat, Zgrf1, Zhx1, Zhx2, Zhx3, Zic1, Zic3, Zic4, Zik1, Zkscan1, Zkscan14, Zkscan16, Zkscan17, Zkscan2, Zkscan3, Zkscan4, Zkscan5,
Zkscan6, Zkscan8, Zmat1, Zmat2, Zmat3, Zmat4, Zmat5, Zmiz1, Zmiz2, Zmpste24, Zmym1, Zmym2, Zmym3, Zmym4, Zmym5, Zmym6, Zmynd10, Zmynd11, Zmynd12, Zmynd15, Zmynd19, Zmynd8, Znfx1, Zng1, Znhit1,
Znhit2, Znhit3, Znhit6, Znrd2, Znrf1, Znrf2, Znrf3, Znrf4, Zp1, Zp2, Zp3, Zpbp, Zpbp2, Zpld1, Zpld2, Zpr1, Zranb1, Zranb2, Zranb3, Zrsr2, Zrsr2-ps1, Zscan10, Zscan12, Zscan2, Zscan20,
Zscan21, Zscan22, Zscan25, Zscan26, Zscan29, Zswim1, Zswim2, Zswim3, Zswim4, Zswim5, Zswim6, Zswim7, Zswim8, Zswim9, Zup1, Zw10, Zwilch, Zwint, Zxdc, Zyg11a, Zyg11b, Zyx, Zzef1, Zzz3
